Organism: Homo sapiens
Source: Gene Ontology annotations
Aspect: biological process
Evidence codes: IMP mutant phenotype

Genes annotated directly (2):
- FASTKD1: involved in, IMP PMID:28335001
- MYG1 (MYG1 exonuclease): involved in, IMP PMID:31081026

Further genes annotated to more specific terms (55):
RPUSD4 FOXO3 OSGEPL1 SLIRP MRPL12 SARS2 PNPT1 TRNT1 TRUB2 METTL8 EARS2 POLRMT PUS1 TRIT1 CDK5RAP1 SUPV3L1 PRORP PTCD1 DARS2 PDE12 MTERF2 GTPBP3 TWNK YARS2 MTO1
ANGEL1 TFB2M MTPAP FASTKD5 TRMT5 MTERF1 YRDC GRSF1 SLC25A33 NSUN4 AARS2 TRMU FASTKD4 FASTKD3 TRMT61B LRPPRC HSD17B10 WARS2 GARS1 ELAC2 FASTK ANGEL2 C1QBP TFB1M TFAM
TEFM TARS2 FASTKD2 REXO2 TRMT10C

GO term: mitochondrial RNA metabolic process
The chemical reactions and pathways involving RNA transcribed from the mitochondrial genome and occurring in the mitochondrion.
Identifier: GO:0000959
Parent terms: is a RNA metabolic process
Child terms with annotated genes: mitochondrial RNA catabolic process (7); mitochondrial RNA processing (31); mitochondrial transcription (11); transcription initiation at mitochondrial promoter (4); transcription elongation by mitochondrial RNA polymerase (1); termination of mitochondrial transcription (2); tRNA aminoacylation for mitochondrial protein translation (8); mitochondrial mRNA processing (3); mitochondrial tRNA processing (18); mitochondrial RNA modification (17)
